Organism: Schizosaccharomyces pombe
Source: PomBase single-locus phenotype annotations

Genes whose perturbation gives this phenotype (1):
- rad13 (DNA repair nuclease Rad13): rad13delta (deletion, Substance quantification) PMID:8846774

Phenotype: decreased nucleotide-excision repair during cellular response to UV
A cellular process phenotype observed in the vegetative growth phase of the life cycle in which nucleotide-excision repair is decreased during a cellular response to ultraviolet light. Nucleotide-excision repair is a DNA repair process in which a small region of the strand surrounding the damage is removed as an oligonucleotide, and the resulting small gap is filled in by the sequential action of DNA polymerase and DNA ligase.
Identifier: FYPO:0003175
Synonyms: decreased NER during cellular response to UV; decreased nucleotide-excision repair during cellular response to UV during vegetative growth; reduced nucleotide-excision repair during cellular response to UV
Parent terms: is a abnormal nucleotide-excision repair during vegetative growth
